# lung epithelium development

Organism: Sus scrofa
Source: Gene Ontology annotations
Aspect: biological process
Evidence codes: IEA electronic annotation

The biological process whose specific outcome is the progression of the lung epithelium from an initial condition to its mature state. This process begins with the formation of lung epithelium and ends with the mature structure. The lung epithelium is the specialized epithelium that lines the inside of the lung.

Genes annotated directly: involved in, IEA (4):
- FOXJ1 (forkhead box J1)
- RCN3 (reticulocalbin 3)
- PKD1 (polycystin 1, transient receptor potential channel interacting)
- ERRFI1 (ERBB receptor feedback inhibitor 1)

Further genes annotated to more specific terms (3):
- NFIB (nuclear factor I B)
- STRA6 (signaling receptor and transporter of retinol STRA6)
- WFDC2 (WAP four-disulfide core domain 2)

Identifier: GO:0060428
Synonyms: pulmonary epithelium development
Parent terms: is a epithelium development; part of lung development
Child terms with annotated genes: lung epithelial cell differentiation (2); alveolar primary septum development (1)
